Organism: Homo sapiens
Source: Rat Genome Database disease ontology annotations
Evidence codes: IAGP association of genotype and phenotype

Genes annotated directly (1):
- NRCAM (neuronal cell adhesion molecule): IAGP from ClinVar; IAGP from OMIM; IAGP from ClinVar PMID:25741868; 2 more

Disease: NEURODEVELOPMENTAL DISORDER WITH NEUROMUSCULAR AND SKELETAL ABNORMALITIES
This disease is an autosomal recessive disorder characterized by global developmental delay apparent from infancy or early childhood. The severity of the disorder is highly variable. Affected individuals show impaired intellectual development and motor delay associated with either severe hypotonia or hypertonia and spasticity. Most affected individuals have skeletal defects and dysmorphic facial features.
Identifier: DOID:9007937
Synonyms: NEDNMS
Parent terms: is a neuromuscular disease; is a Neurodevelopmental Disorders; is a Musculoskeletal Abnormalities
